malaria, cerebral; malaria, falciparum
Homo sapiens, Harmonizome dataset GAD Gene-Disease Associations

disease cluster belonging to disease group infection (Genetic Association Database)

Set type: disease
Association: gene-disease associations curated from genetic association studies
Measurement: genetic association by data aggregation from genome-wide association and other genetic association studies

Genes (7):
- HMOX1 (heme oxygenase 1)
- TGFB2 (transforming growth factor beta 2)
- NOS2 (nitric oxide synthase 2)
- IL4 (interleukin 4)
- HLA-DRB1 (major histocompatibility complex, class II, DR beta 1)
- TNF (tumor necrosis factor)
- HLA-B (major histocompatibility complex, class I, B)
